Organism: Danio rerio
Source: Alliance of Genome Resources disease annotations
Evidence codes: IEA electronic annotation

Associated genes (22):
- bhmt (betaine--homocysteine S-methyltransferase): implicated via orthology, IEA based on BHMT (Hsa)
- ccl35.2 (chemokine (C-C motif) ligand 35, duplicate 2): marker via orthology, IEA based on Ccl2 (Rno)
- ccl38.1 (chemokine (C-C motif) ligand 38, duplicate 1): marker via orthology, IEA based on Ccl2 (Rno)
- ccl38.6 (chemokine (C-C motif) ligand 38, duplicate 6): marker via orthology, IEA based on Ccl2 (Rno)
- ccn2a (cellular communication network factor 2a): marker via orthology, IEA based on Ccn2 (Rno)
- dab2ipa (DAB2 interacting protein a): implicated via orthology, IEA based on DAB2IP (Hsa)
- dab2ipb (DAB2 interacting protein b): implicated via orthology, IEA based on DAB2IP (Hsa)
- edn1 (endothelin 1): marker via orthology, IEA based on Edn1 (Rno)
- f13a1a.1 (coagulation factor XIII A chain a, tandem duplicate 1): implicated via orthology, IEA based on F13A1 (Hsa)
- f13a1b (coagulation factor XIII A chain b): implicated via orthology, IEA based on F13A1 (Hsa)
- f2 (coagulation factor II, thrombin): implicated via orthology, IEA based on F2 (Hsa)
- f3a (coagulation factor III, tissue factor a): marker via orthology, IEA based on F3 (Rno)
- f5 (coagulation factor V): implicated via orthology, IEA based on F5 (Hsa)
- fgb (fibrinogen beta chain): marker via orthology, IEA based on Fgb (Rno)
- fgg (fibrinogen gamma chain): marker via orthology, IEA based on Fgg (Rno)
- fto (FTO alpha-ketoglutarate dependent dioxygenase): implicated via orthology, IEA based on FTO (Hsa)
- hp (haptoglobin): marker via orthology, IEA based on HP (Hsa), Hp (Rno)
- mmp2 (matrix metallopeptidase 2): implicated via orthology, IEA based on Mmp2 (Rno)
- mmp9 (matrix metallopeptidase 9): implicated via orthology, IEA based on Mmp9 (Rno)
- nppb (natriuretic peptide B): marker via orthology, IEA based on NPPB (Hsa)
- proca (protein C (inactivator of coagulation factors Va and VIIIa), a): marker via orthology, IEA based on PROC (Hsa)
- vcam1b (vascular cell adhesion molecule 1b): marker via orthology, IEA based on Vcam1 (Rno)

Further genes annotated to more specific terms (1):
smarcal1

Disease: pulmonary embolism
An artery disease characterized by a blockage of the main artery of the lung or one of its branches by a substance that has travelled from elsewhere in the body, e.g. a blood clot.
Identifier: DOID:9477
Synonyms: pulmonary artery embolism; pulmonary embolisms; pulmonary embolus; pulmonary thromboembolism; pulmonary thromboembolisms
Parent terms: is a pulmonary artery disease; is a Embolism
Child terms with annotated genes: Schimke immuno-osseous dysplasia (1)
